multiple mitochondrial dysfunctions syndrome 7
Homo sapiens, GenCC gene-disease validity submissions

Identifier: MONDO:0957382

Genes (1):
- GCSH (glycine cleavage system protein H): moderate (autosomal recessive, Ambry Genetics); definitive (autosomal recessive, ClinGen) PMID:15355973 PMID:23715323; strong (autosomal recessive, Labcorp Genetics (formerly Invitae)) PMID:12402263 PMID:15851735; strong (autosomal recessive, G2P) PMID:36190515; 1 more
